Organism: Homo sapiens
Source: Gene Ontology annotations
Aspect: molecular function
Evidence codes: IDA direct assay

Genes annotated directly (1):
- FLT1 (fms related receptor tyrosine kinase 1): enables, IDA PMID:12796773

GO term: placental growth factor receptor activity
Combining with placental growth factor (PlGF) receptor ligand and transmitting the signal across the plasma membrane to initiate a change in cell activity.
Identifier: GO:0036332
Synonyms: placental growth factor-activated receptor activity; PlGF-activated receptor activity
Parent terms: is a transmembrane receptor protein tyrosine kinase activity
